Organism: Homo sapiens
Source: miEAA, NPInter mature

microRNAs (74):
- hsa-miR-424-3p
- hsa-miR-15b-3p
- hsa-miR-425-3p
- hsa-miR-98-5p
- hsa-miR-4500
- hsa-miR-3143
- hsa-miR-543
- hsa-miR-3163
- hsa-miR-195-3p
- hsa-miR-25-3p
- hsa-miR-503-5p
- hsa-miR-539-5p
- hsa-miR-192-3p
- hsa-miR-888-3p
- hsa-miR-1278
- hsa-miR-369-3p
- hsa-miR-4325
- hsa-miR-624-3p
- hsa-miR-645
- hsa-miR-92b-3p
- hsa-miR-30d-3p
- hsa-miR-219a-2-3p
- hsa-miR-139-3p
- hsa-miR-615-3p
- hsa-miR-27b-3p
- hsa-miR-664a-3p
- hsa-miR-603
- hsa-miR-498-5p
- hsa-miR-2054
- hsa-miR-3130-3p
- hsa-miR-335-3p
- hsa-miR-590-3p
- hsa-miR-92a-1-5p
- hsa-miR-16-1-3p
- hsa-miR-4264
- hsa-miR-194-5p
- hsa-miR-15a-3p
- hsa-miR-367-3p
- hsa-miR-570-3p
- hsa-miR-6838-5p
- hsa-miR-497-3p
- hsa-miR-221-3p
- hsa-miR-144-3p
- hsa-miR-511-5p
- hsa-miR-30e-3p
- hsa-miR-3148
- hsa-miR-30c-1-3p
- hsa-miR-30b-3p
- hsa-miR-4458
- hsa-miR-3681-3p
- hsa-miR-3161
- hsa-miR-646
- hsa-miR-27a-3p
- hsa-miR-410-3p
- hsa-miR-556-3p
- hsa-miR-216a-3p
- hsa-miR-4277
- hsa-miR-548k
- hsa-miR-626
- hsa-miR-32-3p
- hsa-miR-30a-3p
- hsa-miR-935
- hsa-miR-128-3p
- hsa-miR-374a-3p
- hsa-miR-363-3p
- hsa-miR-3135a
- hsa-miR-610
- hsa-miR-1290
- hsa-miR-122-3p
- hsa-miR-545-3p
- hsa-miR-580-3p
- hsa-miR-765
- hsa-miR-1265
- hsa-miR-2115-3p

microRNA set: PGM2L1
